# EVL

Organism: Danio rerio
Source: FishEnrichr library Phenotype GeneRIF Predicted zscore
Set type: genes predicted for the term from their co-expression with genes already linked to it

Genes (100):
ajuba akap12b akt2 amotl2a arf1 aurka ccnd1 cd2ap cdc25b cdc6 cdh1 cdt1 chd7 cldnb cldne cnot8 ctcf ctnna1 ctnnb2 cxadr cyp11a1.1 ddx39ab dock1 dtl dvl2
elavl1a elovl7b epcam esco2 etv4 ezh2 fbl fgfr1a flii ftr82 fzd7b galnt3 gdf3 gna13b gpc4 grhl1 grhl3 gspt1l hcfc1a hdac1 her11 her5 hmmr id1 irag2
irx7 ism1 itpr3 jupa klf17 krt8 lnx2b metap2b mxtx2 myh9a nanog ncapd2 ncaph net1 nucleolin pak4 pard6gb plk1 plxnb2a.1 pnn rac1a racgap1 rarab rbmx ror2
rrm2 sae1 sall4 sass6 slc43a1a smad5 smarca4a snai1a snu13b sox11b spint1a ssrp1a st14a tbx16 tdgf1 tjp3 tmprss4a tnpo2a tp53 ttk uhrf1 vangl2 vgll4l wls wnt11
